# Breakdown of the nuclear lamina

Organism: Rattus norvegicus
Source: Reactome, Enrichment Map gene sets
Note: members projected from human orthologs

Genes (3):
- Lmnb1 (lamin B1)
- Lmna (lamin A/C)
- Casp6 (caspase 6)

Identifier: 10185213
